Organism: Mycobacterium tuberculosis H37Rv
Source: iModulonDB, dataset modulome
Method: independent component analysis of an RNA expression compendium
Expression variance explained: 0.18%

Member genes:
- Rv1134: hypothetical protein [Nucleotide transport and metabolism]
- vapB16 (Rv2231B): antitoxin VapB16
- Rv2422: hypothetical protein
- Rv2614A: hypothetical protein
- PE29 (Rv3022A): PE family protein PE29 [Function unknown]

iModulon: SG_4 iModulon
Function: Single Gene iModulon 4
Category: Single Gene
Overlap with the known regulon: precision 0%, recall 0%
